Organism: Gallus gallus
Source: miEAA, miRBase Seed family mature

microRNAs (1):
- gga-miR-12283-5p

microRNA set: GGGGAGG
